miR-1003-3p/1004-3p
Drosophila melanogaster, TargetScan Fly 7.2

Method: predicted from conserved seed matches in 3' UTRs; 8mer sites are usually the strongest, then 7mer-m8 and 7mer-A1

Predicted targets whose best site is 7mer-a1 (45):
- lncRNA:CR46499 (long non-coding RNA:CR46499)
- jus (julius seizure)
- bol (boule)
- Mon1 (Monensin sensitivity 1)
- Sln (Silnoon)
- CG14194 (uncharacterized protein)
- CG14933 (uncharacterized protein)
- lectin-28C (lectin-28C)
- CG14506 (uncharacterized protein)
- CG13050 (uncharacterized protein)
- CG34347 (uncharacterized protein)
- CG1847 (uncharacterized protein)
- scyl (scylla)
- Pka-C1 (Protein kinase, cAMP-dependent, catalytic subunit 1)
- AhcyL1 (Adenosylhomocysteinase like 1)
- brat (brain tumor)
- Pcif1 (Phosphorylated CTD-interacting factor 1)
- psq (pipsqueak)
- Strn-Mlck (Stretchin-Mlck)
- Ric (Ras-related protein interacting with calmodulin)
- CG10738 (uncharacterized protein)
- heca (headcase)
- mthl1 (methuselah-like 1)
- Hk (Hyperkinetic)
- bor (belphegor)
- CG42322 (uncharacterized protein)
- ena (enabled)
- wech (wech)
- Sec24CD (Secretory 24CD)
- Stim (Stromal interaction molecule)
- Blimp-1 (Blimp-1)
- CG33116 (uncharacterized protein)
- m-cup (mann-cup)
- Fibp (fibp)
- HtrA2 (HTRA2-related serine protease)
- CG11191 (uncharacterized protein)
- side-IV (sidestep IV)
- FoxK (Forkhead box K)
- roq (roquin)
- CG14431 (uncharacterized protein)
- CG9297 (uncharacterized protein)
- unc-119 (unc-119)
- wwk (white walker)
- Dab (Disabled)
- CG14762 (uncharacterized protein)

Predicted targets whose best site is 7mer-m8 (41):
lolal GEFmeso CG43187 mei-P26 luna CASK CG14459 CG5623 CG5321 CG8944 GluClalpha CG32204 CG13229 CG11583 Efa6 Tsp86D spas olf413 CG13654 CG32547 ctp Nrx-1 Rep CG43203 CG45084
Hecw bru2 CG42524 CycG Cyp6a16 14-3-3zeta Mob2 CG4297 cmpy CG44314 AGO1 mub Dlish CG7564 Drep2 CG11141

Predicted targets whose best site is 8mer (33):
- CG5447 (uncharacterized protein)
- Myo31DF (Myosin 31DF)
- ced-6 (ced-6)
- CG14613 (uncharacterized protein)
- CG6847 (uncharacterized protein)
- Cip4 (Cdc42-interacting protein 4)
- Phs (Phaser)
- vsg (visgun)
- SppL (Signal peptide peptidase-like)
- CG44085 (uncharacterized protein)
- CG34135 (uncharacterized protein)
- slif (slimfast)
- Mlp84B (Muscle LIM protein at 84B)
- CG11768 (uncharacterized protein)
- orb (oo18 RNA-binding protein)
- pzg (putzig)
- CG46310 (uncharacterized protein)
- CG14369 (uncharacterized protein)
- Arglu1 (Arginine and glutamate rich 1)
- CG43938 (uncharacterized protein)
- dgt6 (dim gamma-tubulin 6)
- Drl-2 (Derailed 2)
- Irk1 (Inwardly rectifying potassium channel 1)
- Trp1 (Translocation protein 1)
- HDAC4 (Histone deacetylase 4)
- l(3)04053 (lethal (3) 04053)
- wts (warts)
- comt (comatose)
- CG14086 (uncharacterized protein)
- Slik (Sterile20-like kinase)
- slo (slowpoke)
- Sec61alpha (Sec61 alpha subunit)
- Boot (Bootlegger)
